# structural constituent of postsynaptic intermediate filament cytoskeleton

Organism: Danio rerio
Source: Gene Ontology annotations
Aspect: molecular function
Evidence codes: IBA biological aspect of ancestor

The action of a molecule that contributes to the structural integrity of a postsynaptic intermediate filament cytoskeleton.

Genes annotated directly: enables, IBA (4):
nefla, neff2, inaa, inab

Identifier: GO:0099184
Parent terms: is a structural constituent of cytoskeleton; is a structural constituent of postsynapse
